GO term: sterol 24-C-methyltransferase activity
Species: Candidozyma auris
Database: Gene Ontology annotations
Description: Catalysis of the reaction: S-adenosyl-L-methionine + zymosterol = fecosterol + H+ + S-adenosyl-L-homocysteine.
Identifier: GO:0003838
Synonyms: delta(24)-sterol C-methyltransferase activity; sterol 24C methyltransferase activity
Parent terms: is a C-methyltransferase activity; is a S-adenosylmethionine-dependent methyltransferase activity
Aspect: molecular function
Evidence codes: IMP mutant phenotype

Genes annotated directly (1):
- ERG6 (sterol 24-C-methyltransferase): enables, IMP PMID:34915074
